# resistance to chemicals: decreased (hydrosulfide)

Organism: Saccharomyces cerevisiae S288C
Source: Saccharomyces Genome Database phenotype annotations

Genes whose perturbation gives this phenotype (1):
- SOD1 (superoxide dismutase SOD1): null, classical genetics PMID:36630448

Parent terms: is a resistance to chemicals: decreased
